nucleus organization (GO:0006997)
Caenorhabditis elegans, WormEnrichr library GO Biological Process GeneRIF Predicted zscore

Set type: genes predicted for the term from their co-expression with genes already linked to it

Genes (200):
memi-2, C49F5.6, klc-1, mre-11, rcor-1, usip-1, gld-3, zyg-11, sumv-1, rtel-1, lotr-1, wago-1, him-1, F40F8.11, zim-3, puf-8, T11G6.5, F56C9.6, pold-1, F23D12.2, srgp-1, nefr-1, oops-1, abi-1, heri-1,
ptr-2, C16C8.12, chl-1, C13G5.2, gon-4, scc-1, sqv-5, F59A3.2, cbd-1, duo-1, ZK616.5, met-2, brf-1, dog-1, isw-1, msh-6, hcp-1, snpc-4, syp-5, him-17, F31F6.2, hira-1, meg-2, citk-2, Y24F12A.1,
mip-2, tbcd-1, puf-11, K12D12.5, rad-54.L, ZK973.1, R119.1, aka-1, T22D1.5, R07B7.2, W06B4.1, R09A8.2, plk-1, orc-1, eri-1, npp-14, egg-3, fem-3, C30G12.6, gla-3, ubxn-6, duo-3, C27D9.1, hpo-40, C28A5.1,
ani-2, mex-5, mut-7, zwl-1, nfx-1, htp-3, gei-14, rpap-2, xpf-1, C08F8.3, ztf-8, wdr-5.3, ztf-1, inx-22, daf-18, C32D5.10, herd-1, trcs-1, ythc-2, marc-3, mip-1, rad-51, sun-1, glp-1, ent-5,
smc-5, wee-1.3, ntl-2.2, T07C4.3, M01F1.8, zipt-7.1, picc-1, ifet-1, cep-1, npp-10, bath-30, pole-1, meg-4, C17G10.1, nos-1, H04D03.2, ari-1.4, dgtr-1, sep-1, rga-3, nemp-1, T24D1.2, let-99, orc-4, mex-6,
gsox-1, nmy-2, samp-1, sin-3, gon-14, T13F2.6, rev-3, trcs-2, rmh-1, fsn-1, rde-3, meg-1, tbc-2, dna-2, zif-1, F26G1.1, puf-6, tcab-1, ani-1, T12C9.7, deps-1, xnd-1, tim-1, hsr-9, hop-1,
usp-46, hrde-1, dsb-2, drsh-1, zyg-9, ints-2, smgl-2, gldr-2, oma-2, cpb-3, W05F2.6, C50E3.5, puf-7, smc-6, drp-1, ima-2, clk-2, cdc-25.1, gras-1, Y43E12A.3, R06C7.2, C50F2.2, fbxa-206, ima-1, smc-4,
lex-1, spn-4, nish-1, athp-1, spd-5, pid-5, mina-1, asps-1, meg-3, C50B6.3, snpc-1.2, har-2, H31G24.3, alg-5, D1044.6, pgap-1, set-24, hrpk-2, K11H3.4, memi-1, icp-1, puf-5, K09E3.7, F46B6.5, wrn-1
